# developmental and epileptic encephalopathy 1

Organism: Xenopus tropicalis
Source: Alliance of Genome Resources disease annotations
Evidence codes: IEA electronic annotation

A developmental and epileptic encephalopathy characterized by X-linked recessive inheritance of frequent tonic seizures or spasms beginning in infancy that has material basis in mutation in the ARX gene on chromosome Xp21.

Associated genes (1):
- arx (aristaless related homeobox): implicated via orthology, IEA based on ARX (Hsa), arxa (Dre)

Identifier: DOID:0080468
Synonyms: DEE1; early infantile epileptic encephalopathy 1; EIEE1; infantile epileptic-dyskinetic encephalopathy; ISSX1; X-linked infantile spasms
Parent terms: is a early infantile epileptic encephalopathy; is a X-linked recessive disease; is a developmental and epileptic encephalopathy
